Organism: Rattus norvegicus
Source: Rat Genome Database disease ontology annotations
Evidence codes: ISO sequence orthology

Genes annotated directly (2):
- Hadha (hydroxyacyl-CoA dehydrogenase trifunctional multienzyme complex subunit alpha): ISO from CTD; ISO from ClinVar PMID:10352164
- Hadhb (hydroxyacyl-CoA dehydrogenase trifunctional multienzyme complex subunit beta): ISO from ClinVar PMID:12754706

Disease: mitochondrial trifunctional protein deficiency
A lipid metabolism disorder characterized by abnormal fatty acid oxidation resulting a wide range of clinical manifestations from several neonatal symptoms including cardiomyopathy, hypoglycemia, metabolic acidosis, skeletal myopathy and neuropathy, liver disease and death to a more mild phenotype including peripheral polyneuropathy, episodic rhabdomyolysis and pigmentary retinopathy.
Identifier: DOID:0111277
Synonyms: MTPD; TFPD; TFP deficiency; trifunctional protein deficiency
Parent terms: is a autosomal recessive disease; is a lipid metabolism disorder
Child terms with annotated genes: mitochondrial trifunctional protein deficiency 2 (1); mitochondrial trifunctional protein deficiency 1 (2)
